Organism: Homo sapiens
Source: KEA3, STRING.bind library
Content: physical partners from STRING

Interacting proteins (17):
PKD2 HACE1 AHCTF1 HERC4 NEK7 NEK8 ALS2 NEK6 DYNLL2 MYCBP2 HERC3 NLRP3 NUP107 KIF11 DYNLL1 BARD1 RANGAP1

Kinase: NEK9 (NIMA related kinase 9)
